PMC7601870 F2
Homo sapiens, Enrichr library PFOCR Pathways 2023

Study: PMC7601870
Set type: genes read from a pathway figure of a published paper
Resource: https://pfocr.wikipathways.org/

Genes (13):
- LDLR (low density lipoprotein receptor)
- PDK1 (pyruvate dehydrogenase kinase 1)
- ARF6 (ARF GTPase 6)
- RALA (RAS like proto-oncogene A)
- FASN (fatty acid synthase)
- PLP1 (proteolipid protein 1)
- USF1 (upstream transcription factor 1)
- TSC2 (TSC complex subunit 2)
- PLD2 (phospholipase D2)
- ACLY (ATP citrate lyase)
- SCD (stearoyl-CoA desaturase)
- PLP2 (proteolipid protein 2)
- RHEB (Ras homolog, mTORC1 binding)
